# tail bud

Organism: Mus musculus
Source: Alliance of Genome Resources curated wild-type expression
Aspect: anatomical structure

Genes expressed here (79):
- Lbh (limb-bud and heart): (TS14, RNA in situ) PMID:11336496
- Firre (functional intergenic repeating RNA element): (TS14, RNA in situ) PMID:31723143
- Nodal (nodal growth differentiation factor): (TS14, knock-in reporter) PMID:9598342
- Mtus1 (mitochondrial tumor suppressor 1): (TS14, RT-PCR) PMID:24288149
- Bcor (BCL6 interacting corepressor): (TS14, RNA in situ) PMID:17344103
- Hoxa10 (homeobox A10): (TS14, RT-PCR) PMID:28188179
- Mapk1 (mitogen-activated protein kinase 1): (TS14, immunohistochemistry) PMID:12925581
- Mapk3 (mitogen-activated protein kinase 3): (TS14, immunohistochemistry) PMID:12925581
- Etv4 (ets variant 4): (TS14, RNA in situ) PMID:11578874
- Agtr2 (angiotensin II receptor, type 2): (TS14, RT-PCR) PMID:24288149
- Akr1a1 (aldo-keto reductase family 1, member A1): (TS14, RNA in situ) PMID:10842086
- Hoxc10 (homeobox C10): (TS14, RT-PCR) PMID:28188179
- Gad1 (glutamate decarboxylase 1): (TS14, RNA in situ) PMID:11178105
- Hoxd11 (homeobox D11): (TS14, RNA in situ) PMID:8674109; (TS14, RNA in situ) PMID:9331329; 1 more
- Hoxc8 (homeobox C8): (TS14, immunohistochemistry) PMID:9723177
- Wnt3a (WNT family member 3A): (TS14, RNA in situ) PMID:8887323; (TS14, RT-PCR) PMID:7482350
- Cyp26a1 (cytochrome P450, family 26, subfamily a, polypeptide 1): (TS14, RNA in situ) PMID:15652703; (TS14, RNA in situ) PMID:20801112; 2 more
- Rarg (retinoic acid receptor, gamma): (TS14, RNA in situ) PMID:12588859
- Nkx1-2 (NK1 homeobox 2): (TS14, RNA in situ) PMID:27453501
- Bmp4 (bone morphogenetic protein 4): (TS14, RNA in situ) PMID:15843411
- Gdf11 (growth differentiation factor 11): (TS14, RNA in situ) PMID:10072786; (TS14, RNA in situ) PMID:20801112
- Cdx1 (caudal type homeobox 1): (TS14, RNA in situ) PMID:17537796
- Kdr (kinase insert domain protein receptor): (TS14, RNA in situ) PMID:10473142; (TS14, RT-PCR) PMID:10529424
- Mixl1 (Mix paired-like homeobox): (TS14, immunohistochemistry) PMID:24632399
- Pitx1 (paired-like homeodomain transcription factor 1): (TS14, immunohistochemistry) PMID:12441290
- Fgfr3 (fibroblast growth factor receptor 3): (TS14, RNA in situ) PMID:14517998
- Ptbp1 (polypyrimidine tract binding protein 1): (TS14, knock-in reporter) PMID:21423341
- Slc19a1 (solute carrier family 19 (folate transporter), member 1): (TS14, immunohistochemistry) PMID:12887734
- Dusp6 (dual specificity phosphatase 6): (TS14, RNA in situ) PMID:11960712
- Hoxa13 (homeobox A13): (TS14, RT-PCR) PMID:28188179
- Sp8 (trans-acting transcription factor 8): (TS14, RNA in situ) PMID:14526104
- Bmpr2 (bone morphogenetic protein receptor type 2): (TS14, RNA in situ) PMID:19393343
- Fgf8 (fibroblast growth factor 8): (TS14, RNA in situ) PMID:15652703; (TS14, RNA in situ) PMID:12915301; 2 more
- Tmed2 (transmembrane p24 trafficking protein 2): (TS14, RNA in situ) PMID:20178780
- Dmgdh (dimethylglycine dehydrogenase precursor): (TS14, RNA in situ) PMID:22008794
- Evx1 (even-skipped homeobox 1): (TS14, RNA in situ) PMID:1349539
- T (brachyury, T-box transcription factor T): (TS14, RT-PCR) PMID:10529424; (TS14, RNA in situ) PMID:8155581; 1 more
- Lfng (LFNG O-fucosylpeptide 3-beta-N-acetylglucosaminyltransferase): (TS14, RNA in situ) PMID:11133162
- Runx1 (runt related transcription factor 1): (TS14, knock-in reporter) PMID:23639725
- Btg2 (BTG anti-proliferation factor 2): (TS14, RNA in situ) PMID:15542835
- Hnrnpu (heterogeneous nuclear ribonucleoprotein U): (TS14, RNA in situ) PMID:14613977
- Hoxc12 (homeobox C12): (TS14, RT-PCR) PMID:28188179
- Crabp1 (cellular retinoic acid binding protein I): (TS14, RNA in situ) PMID:11335127
- Zscan10 (zinc finger and SCAN domain containing 10): (TS14, RNA in situ) PMID:16971461
- Hoxc13 (homeobox C13): (TS14, RT-PCR) PMID:28188179
- Kdm6b (KDM1 lysine (K)-specific demethylase 6B): (TS14, RT-PCR) PMID:28188179
- Rybp (RING1 and YY1 binding protein): (TS14, RNA in situ) PMID:10369680
- Zic3 (zinc finger protein of the cerebellum 3): (TS14, RNA in situ) PMID:11959836
- Afdn (afadin, adherens junction formation factor): (TS14, immunohistochemistry) PMID:10469590
- Mcc (mutated in colorectal cancers): (TS14, RNA in situ) PMID:22016184
- Hoxb13 (homeobox B13): (TS14, RT-PCR) PMID:28188179
- Tal1 (T cell acute lymphocytic leukemia 1): (TS14, RT-PCR) PMID:10529424
- Hbb-bh1 (hemoglobin Z, beta-like embryonic chain): (TS14, RT-PCR) PMID:10529424
- Cdx2 (caudal type homeobox 2): (TS14, immunohistochemistry) PMID:8573715
- Hoxa11 (homeobox A11): (TS14, RT-PCR) PMID:28188179
- Pitx2 (paired-like homeodomain transcription factor 2): (TS14, immunohistochemistry) PMID:12441290
- Bmper (BMP-binding endothelial regulator): (TS14, RNA in situ) PMID:14516682
- Sall4 (spalt like transcription factor 4): (TS14, RNA in situ) PMID:16790473; (TS14, RNA in situ) PMID:12826753
- Foxb1 (forkhead box B1): (TS14, RNA in situ) PMID:8861101
- Hoxd9 (homeobox D9): (TS14, RT-PCR) PMID:28188179
- Hoxc11 (homeobox C11): (TS14, RT-PCR) PMID:28188179
- Mnx1 (motor neuron and pancreas homeobox 1): (TS14, RNA in situ) PMID:22008794
- Slain1 (SLAIN motif family, member 1): (TS14, RNA in situ) PMID:16546155
- Rbp1 (retinol binding protein 1, cellular): (TS14, RNA in situ) PMID:1849812
- Kdm6a (lysine (K)-specific demethylase 6A): (TS14, RT-PCR) PMID:28188179
- Gata1 (GATA binding protein 1): (TS14, RT-PCR) PMID:10529424
- Mdm2 (MDM2 proto-oncogene): (TS14, RNA in situ) PMID:11335127
- Ifitm3 (interferon induced transmembrane protein 3): (TS14, immunohistochemistry) PMID:23639725
- Ripply2 (ripply transcriptional repressor 2): (TS14, RNA in situ) PMID:17531978
- Hoxd10 (homeobox D10): (TS14, RT-PCR) PMID:28188179
- En1 (engrailed 1): (TS14, RT-PCR) PMID:7482350
- Prox1 (prospero homeobox 1): (TS14, knock-in reporter) PMID:12351178
- Wnt11 (WNT family member 11): (TS14, RNA in situ) PMID:8951078
- Twist1 (twist basic helix-loop-helix transcription factor 1): (TS14, RNA in situ) PMID:7547472
- Aplnr (apelin receptor): (TS14, RNA in situ) PMID:10473142
- Sall1 (spalt like transcription factor 1): (TS14, RNA in situ) PMID:16790473
- Hoxd12 (homeobox D12): (TS14, RT-PCR) PMID:28188179
- Hoxd13 (homeobox D13): (TS14, RT-PCR) PMID:28188179
- Sp4 (trans-acting transcription factor 4): (TS14, RNA in situ) PMID:8660867

Further genes annotated to more specific terms (6):
- Smad1 (SMAD family member 1)
- Smad5 (SMAD family member 5)
- Snai1 (snail family zinc finger 1)
- Dlx5 (distal-less homeobox 5)
- Smad9 (SMAD family member 9)
- Cdh1 (cadherin 1)

Identifier: EMAPA:16580
Parent terms: is a body region; part of embryo
Child terms with annotated genes: ventral ectodermal ridge (9)
